# dilated cardiomyopathy 1NN

Organism: Xenopus laevis
Source: Alliance of Genome Resources disease annotations
Evidence codes: IEA electronic annotation

A dilated cardiomyopathy that has material basis in mutation in the RAF1 gene on chromosome 3p25.

Associated genes (2):
- raf1.L (Raf-1 proto-oncogene, serine/threonine kinase L homeolog): implicated via orthology, IEA based on RAF1 (Hsa)
- raf1.S (Raf-1 proto-oncogene, serine/threonine kinase S homeolog): implicated via orthology, IEA based on RAF1 (Hsa)

Identifier: DOID:0110432
Synonyms: CMD1NN
Parent terms: is a autosomal dominant disease; is a dilated cardiomyopathy
